Organism: Homo sapiens
Source: DGIdb

Targets (10):
- HTR2C (5-hydroxytryptamine receptor 2C): agonist; GuideToPharmacology
- HTR5A (5-hydroxytryptamine receptor 5A): inhibitor; GuideToPharmacology
- HTR1E (5-hydroxytryptamine receptor 1E): agonist; GuideToPharmacology
- HTR2A (5-hydroxytryptamine receptor 2A): agonist; GuideToPharmacology
- HTR1F (5-hydroxytryptamine receptor 1F): agonist; GuideToPharmacology
- HTR1B (5-hydroxytryptamine receptor 1B): TEND, TdgClinicalTrial
- HTR6 (5-hydroxytryptamine receptor 6): agonist; GuideToPharmacology
- HTR1D (5-hydroxytryptamine receptor 1D): agonist; GuideToPharmacology, TEND, TdgClinicalTrial
- ADRA1D (adrenoceptor alpha 1D): TTD
- HTR2B (5-hydroxytryptamine receptor 2B): agonist; GuideToPharmacology

Compound: ERGOTAMINE
